GO term: positive regulation of protein catabolic process
Species: Gallus gallus
Database: Gene Ontology annotations
Description: Any process that activates or increases the frequency, rate or extent of the chemical reactions and pathways resulting in the breakdown of a protein by the destruction of the native, active configuration, with or without the hydrolysis of peptide bonds.
Identifier: GO:0045732
Synonyms: positive regulation of cellular protein breakdown; positive regulation of cellular protein catabolic process; positive regulation of cellular protein catabolism; positive regulation of cellular protein degradation; positive regulation of protein breakdown; positive regulation of protein catabolism
Parent terms: is a positive regulation of catabolic process; is a regulation of protein catabolic process; is a positive regulation of protein metabolic process
Regulates: positively regulates protein catabolic process
Child terms with annotated genes: positive regulation of low-density lipoprotein particle receptor catabolic process (1); positive regulation of membrane protein ectodomain proteolysis (7); positive regulation of proteasomal protein catabolic process (60); positive regulation of protein catabolic process in the vacuole (4); positive regulation of chaperone-mediated autophagy (1); positive regulation of ubiquitin-dependent protein catabolic process (54)
Aspect: biological process
Evidence codes: IBA biological aspect of ancestor; IDA direct assay; IEA electronic annotation

Genes annotated directly (1):
- IGF1 (insulin like growth factor 1): involved in, IDA PMID:9568376

Genes annotated directly: involved in, IEA (34):
AMER1, ATG7, AXIN1, CUL4A, DAB2IP, DCAF1, DDB1, DDRGK1, DTL, EZR, FAF1, FOXO1, HSPA5, MSN, MYLIP, NKD1, NSF, OAZ1, OAZ2, PLK2, RAB7A, RBX1, RDX, RILP, RNF41,
SEC22B, SGSM3, SNF8, SORL1, TNFAIP3, UBXN2A, UFL1, VGLL4, VPS35

Genes annotated directly: involved in, IBA (4):
ASB9, ASB5, ASB13, ASB11

Further genes annotated to more specific terms (75):
- ADAM8 (ADAM metallopeptidase domain 8)
- ADRA2A (adrenoceptor alpha 2A)
- ATXN3 (ataxin 3)
- AXIN2 (axin 2)
- BAG2 (BAG cochaperone 2)
- BCAP29 (B-cell receptor associated protein 29)
- CAV1 (caveolin 1)
- CBFA2T3 (CBFA2/RUNX1 translocation partner 3)
- CCDC6 (coiled-coil domain containing 6)
- CD81 (CD81 molecule)
- CDC20B (cell division cycle 20B)
- CLU (clusterin)
- CSNK1D (casein kinase 1 delta)
- CSNK1E (casein kinase 1 epsilon)
- DAB2 (DAB adaptor protein 2)
- DDA1 (DET1 and DDB1 associated 1)
- DET1 (de-etiolated homolog 1 (Arabidopsis))
- DVL1 (dishevelled segment polarity protein 1)
- ECSCR (endothelial cell surface expressed chemotaxis and apoptosis regulator)
- EGF (epidermal growth factor)
- FBXW7 (F-box and WD repeat domain containing 7)
- FBXW8 (F-box and WD repeat domain containing 8)
- FZR1 (fizzy/cell division cycle 20 related 1)
- GLTSCR2 (glioma tumor suppressor candidate region gene 2)
- HERPUD1 (homocysteine inducible ER protein with ubiquitin like domain 1)
- INFG (interferon gamma)
- KCNE2 (potassium voltage-gated channel subfamily E regulatory subunit 2)
- L3MBTL3 (L3MBTL histone methyl-lysine binding protein 3)
- LAPTM5 (lysosomal protein transmembrane 5)
- LOC419074 (F-box/WD repeat-containing protein 7)
- LRP1 (LDL receptor related protein 1)
- LRRK2 (leucine rich repeat kinase 2)
- MARCHF2 (membrane associated ring-CH-type finger 2)
- MDM2 (MDM2 proto-oncogene)
- MTOR (mechanistic target of rapamycin)
- NRDC (nardilysin convertase)
- NUB1 (negative regulator of ubiquitin like proteins 1)
- OSBPL7 (oxysterol binding protein like 7)
- PABIR1 (PABIR family member 3)
- PABIR2 (family with sequence similarity 122A)
- PACSIN3 (protein kinase C and casein kinase substrate in neurons 3)
- PAQR3 (progestin and adipoQ receptor family member 3)
- PARK2 (parkin RBR E3 ubiquitin protein ligase)
- PCSK9 (proprotein convertase subtilisin/kexin type 9)
- PLK1 (polo like kinase 1)
- PLK3 (polo like kinase 3)
- PPEF1 (protein phosphatase with EF-hand domain 1)
- PRICKLE1 (prickle planar cell polarity protein 1)
- PSEN1 (presenilin 1)
- PSMD10 (proteasome 26S subunit, non-ATPase 10)
- PTEN (phosphatase and tensin homolog)
- PTK2B (protein tyrosine kinase 2 beta)
- RACK1 (receptor for activated C kinase 1)
- RAD23A (RAD23 homolog A, nucleotide excision repair protein)
- RCHY1 (ring finger and CHY zinc finger domain containing 1)
- RFWD2 (ring finger and WD repeat domain 2)
- RNF139 (ring finger protein 139)
- RNFT1 (ring finger protein, transmembrane 1)
- RNFT2 (ring finger protein, transmembrane 2)
- SH3RF2 (SH3 domain containing ring finger 2)
- SIK2 (salt inducible kinase 2)
- SIRT1 (sirtuin 1)
- SIRT2 (sirtuin 2)
- SNX33 (sorting nexin 33)
- SOCS4 (suppressor of cytokine signaling 4)
- SOCS5 (suppressor of cytokine signaling 5)
- STUB1 (STIP1 homology and U-box containing protein 1)
- TMEM259 (transmembrane protein 259)
- TNFRSF1B (TNF receptor superfamily member 1B)
- TRAF7 (TNF receptor associated factor 7)
- TRIB1 (tribbles pseudokinase 1)
- UBQLN1 (ubiquilin 1)
- USP13 (ubiquitin specific peptidase 13)
- USP5 (ubiquitin specific peptidase 5)
- ZER1 (zyg-11 related cell cycle regulator)
